Mouse 71 Sst
Mus musculus, Enrichr library Allen Brain Atlas 10x scRNA 2021

Set type: marker genes of a cell type
Resource: https://portal.brain-map.org/

Up-regulated or higher (341):
3110021N24RIK, 9630028H03Rik, Abhd11, Acbd5, Acin1, Adat1, Aff2, Agl, Agpat3, AI314180, Aimp1, Alg11, Anapc10, Ankrd45, Ap4s1, Aqr, Arfgef2, Arl6, Armc8, Atp5f1c, AW554918, Azi2, Bbs4, BC030500, Bcap29,
Bckdhb, Bex4, Bicral, Bod1l, Borcs7, Brd3, Bscl2, Btbd2, Btrc, C030014I23Rik, Camk1, Cbfa2t2, Cbfb, Cbx3, Ccdc174, Ccdc82, Ccm2, Cct4, Cct5, Cd99l2, Cenpv, Cep250, Chchd1, Chchd7, Chd2,
Chd8, Cib2, Clcn6, Cnih1, Cnih4, Coprs, Cops6, Crkl, Cspp1, Ctnnbip1, Ctps2, Cwc27, Cxadr, Cyb5a, Daam1, Dcaf12l1, Ddx42, Dhx30, Dhx36, Dmac2l, Dnajc18, Dnajc19, Dnajc27, Dnajc8, Dram1,
Dtd1, Eif3e, Elapor1, Elapor2, Eml2, Enho, Fah, Faim, Fam110b, Fam120b, Fam13b, Fam13c, Fam217b, Fam32a, Fam3c, Far2, Fbxl20, Fhl1, Flvcr1, Fndc3a, Fntb, Frmpd3, Gars1, Get1, Gfpt1,
Ggnbp1, Gigyf1, Glce, Gls2, Gm15337, Gm15723, Gm16083, Gm17276, Gm1992, Gm21992, GM26540, GM26905, GM28285, Gm45846, GM47283, Gm48228, Gm49164, Gm9801, Gm9856, Gmds, Gnai2, Gnl1, Gon4l, Gpr137c, Gpsm1,
Gpx3, Gsdme, Hdac8, Hdlbp, Hltf, Hmgb3, Hmgcll1, Hmox2, Hpf1, Ifitm10, Ik, Inpp1, Rif1, Irak1, Jade1, Kantr, Kat5, Kat7, Klhl1, Klhl28, Laptm4b, Letm2, Lrch3, Lrp8, Lrrtm1,
Lsm1, Ltap1, Lysmd4, Lztfl1, Macroh2a1, Mageh1, Man1c1, Man2a2, Map3k13, Marchf4, Marf1, Masp1, Pcm1, Mblac2, Med21, Mettl23, Micu2, Mid2, Mirg, Morf4l1, Mrpl15, Mrpl27, Mrpl33, Mrps18a, Mms19,
Mta3, Mthfs, Mtm1, Mxi1, Myef2, Myl6b, Nagk, Drg1, Ndufb11, Nek1, Nicn1, Nipal2, Nipal3, Nol7, Nrip1, Nsmce2, Nsrp1, Nudc, Nyap1, Oprm1, Paip1, Pard3b, Pcca, Pdcl3, Pdss1,
Pgap1, Pgrmc2, Phf8, Pigyl, Pithd1, Pnma2, Pnn, Ppp1r11, Ppp1r14c, Ppp2r1b, Ppp6r2, Prkaa1, Prpf40a, Prpf4b, Prxl2b, Psma1, Psmd1, Psmd12, Ptpn9, Rab21, Rab39a, Rab3gap2, Rac3, Rbbp9, Rbm4b,
Rbm8a, Rchy1, Resf1, Resp18, Retreg1, Rgmb, Rhbdd2, Rimklb, Rims4, Rpgr, Rpgrip1, Rpl30, Rprd1b, Rps13, Rps15a, Rptor, Rsbn1, Rsrc1, Samd4, Sarnp, Sclt1, Sdc2, Sema3a, Sfxn1, Sgce,
Sh3kbp1, Shroom2, Shtn1, Sik2, Skint6, Slc25a27, Slc38a9, Slc39a6, Slc8a3, Slmap, Smc3, Smc6, Smg5, Smim10l2a, Smim14, Snrk, Snx16, Sp3, Spata7, Spats2l, Spcs2, Srp19, Srpra, Ssr3, St8sia4,
Stip1, Stk38, Stoml2, Stx4a, Supt16, Surf1, Taf11, TAZ, Tbc1d30, Tbl1x, Tceal5, Tcp11l1, Terf2ip, Tfcp2, Thada, Tial1, Timcc, Timm17a, Timmdc1, Tmed5, Tmem121, Tmem126a, Tmem255a, Tmem91, Tmf1,
Tnks, Tom1, Traf3ip2os1, Tram1, Trim66, Trip11, Tsc1, Ttc33, Txlng, Ube2d1, Ube2j1, Ube2z, Ufl1, Uhrf2, Uri1, Utp3, Vcf2, Vegfb, Vps13d, Vstm5, Wbp1l, Wdr6, Wtap, Xiap, Xpo4,
Zbtb11, Zfp2, Zfp207, Zfp260, Zfp292, Zfp354c, Zfp398, Zfp426, Zfp512, Zfp622, Zfp692, Zfp704, Zfp91, Zmat1, Zscan26, Zzef1

Down-regulated or lower (9):
Adcy2, Atrnl1, Baiap2, Cdkl5, Dpp10, Elmod1, Maf, Nlgn1, Zfp536
